Gene set: GOBP_NEGATIVE_REGULATION_OF_PROGRAMMED_CELL_DEATH
Species: Mus musculus
Database: MSigDB 2026.2.Mm, GO biological process
Description: negative regulation of programmed cell death
Exact source: GO:0043069

Members (1110):
Aamdc, Aars1, Aatf, Abcc9, Abl1, Abl2, Abraxas2, Acaa2, Ackr3, Acly, Acot1, Actc1, Acvr1, Ada, Adam17, Adam8, Adamts20, Adar, Adcyap1, Adgrg1, Adnp, Adora1, Adora2a, Adprs, Adrb2,
Agap2, Ago4, Agt, Agtr1a, Ahi1, Aif1, Aifm2, Aipl1, Akr1a1, Akr1b1, Akt1, Akt2, Akt3, Aldh2, Aldh7a1, Alkbh1, Alms1, Alox12, Ambra1, Amigo2, Ang, Angpt1, Angpt4, Angptl4, Ankle2,
Anp32b, Apbb2, Apbb3, Apc, Api5, Apip, Apoh, Aqp1, Ar, Araf, Arel1, Arf4, Arg2, Arhgap10, Arl6ip1, Armc10, Arnt2, Arrb1, Arrb2, Asah2, Ascl1, Asic2, Asns, Atad3a, Atad5,
Atf4, Atf5, Atg5, Atg7, Atoh1, Atox1, Atp5if1, Atp6v0c, Atp7a, Aurka, Aurkb, Aven, Avp, Axl, Babam2, Bad, Bag1, Bag3, Bag5, Bag6, Bak1, Bard1, Barhl1, Bax, Bbs10,
Bcl10, Bcl11b, Bcl2, Bcl2a1a, Bcl2a1b, Bcl2a1c, Bcl2a1d, Bcl2l1, Bcl2l10, Bcl2l12, Bcl2l2, Bcl3, Bcl6, Bdkrb2, Bdnf, Becn1, Bfar, Bhlhb9, Bhlhe23, Bid, Birc2, Birc3, Birc5, Birc6, Birc7,
Blm, Blvra, Bmf, Bmi1, Bmp4, Bmp7, Bnip3, Bnip3l, Bok, Braf, Brca1, Btc, Btg2, C5ar1, Caap1, Cabin1, Cacna1a, Camk1d, Camk2a, Camp, Capn3, Car3, Card14, Cartpt, Casp2,
Casp3, Casp8, Cast, Cat, Cav1, Cbl, Cblb, Cblc, Cbs, Ccar2, Ccl19, Ccl2, Ccl21a, Ccl21b, Ccl5, Ccn1, Ccnd1, Ccnd2, Ccng1, Ccr5, Ccr7, Cd27, Cd2ap, Cd38, Cd40lg,
Cd44, Cd59a, Cd59b, Cd74, Cdc73, Cdh5, Cdk1, Cdk11b, Cdkn1a, Cdkn1b, Cdkn2d, Cdsn, Cebpb, Cep63, Cerkl, Cfdp1, Cflar, Cftr, Chd8, Chl1, Chst11, Ciapin1, Cib1, Cidea, Cited1,
Cited2, Ckmt1, Clcf1, Cldn7, Clec5a, Cln3, Cln8, Clu, Cntf, Cntfr, Col2a1, Comp, Cops5, Coro1a, Cpe, Cpeb4, Creb1, Creb3, Creb3l1, Crhr1, Crlf1, Cryaa, Cryab, Csf1r, Csf2,
Csnk2a1, Cth, Ctnna1, Ctnnb1, Ctns, Cttn, Cx3cl1, Cx3cr1, Cxcl12, Cxcr2, Cxcr3, Dab2, Dad1, Dapk1, Daxx, Ddb1, Ddias, Ddr2, Ddrgk1, Ddx3x, Dffa, Dhrs2, Dipk2a, Dkk1, Dll1,
Dlx1, Dnaja1, Dnaja3, Dnajc3, Dnajc5, Dnmt1, Dock8, Dpp8, Dpp9, Draxin, Drd3, Dsg2, Dspp, Dstyk, Dusp1, Dyrk3, Edn1, Ednra, Ednrb, Eef2k, Efna1, Egfr, Egln3, Egr3, Eif2ak2,
Eif2ak3, Eif5a, Ell3, En1, En2, Eno1, Ep300, Epcam, Epha4, Epo, Epor, Erbb2, Erbb3, Erbb4, Ercc5, Erfe, Esr1, Esr2, Evi2b, Eya1, F2r, Fadd, Faim, Faim2, Faiml,
Fank1, Fas, Fate1, Fbxo7, Fcer1g, Fcgr2b, Fcmr, Ffar4, Fga, Fgb, Fgf10, Fgf2, Fgf20, Fgf21, Fgf4, Fgf8, Fgfr2, Fgg, Fhl2, Fignl1, Fkbp8, Flna, Flt3l, Flt4, Fmn2,
Fmr1, Fn1, Fnip1, Fnta, Foxa2, Foxb1, Foxc1, Foxc2, Foxe3, Foxo1, Foxp1, Fpr2, Fpr3, Fstl1, Fth1, Fxn, Fyn, Fzd1, Fzd3, Fzd9, G2e3, Gas1, Gas6, Gata1, Gata2,
Gata3, Gata4, Gata6, Gba1, Gbe1, Gcg, Gch1, Gclc, Gclm, Gcm2, Gdf5, Gdnf, Gfer, Gfral, Ghitm, Ghrh, Ghrl, Ghsr, Gimap3, Gimap5, Gli2, Gli3, Glo1, Glp1r, Glrx,
Gm16367, Gmeb1, Gnai2, Gnai3, Gnaq, Gnrh1, Golph3, Gpam, Gpi1, Gpr35, Gpx1, Gpx4, Grem1, Gria4, Grik2, Grin1, Grina, Grk1, Grk2, Grk5, Grm7, Grn, Gsk3b, Gstp1, Gstp2,
Gstp3, Hand2, Hax1, Hck, Hcls1, Hdac1, Hdac2, Hdac3, Hdgf, Hells, Herpud1, Hey2, Hgf, Hhip, Hif1a, Higd1a, Higd2a, Hip1r, Hipk2, Hipk3, Hk1, Hk3, Hmga2, Hmgb2, Hmgcr,
Hmgn5, Hmox1, Hnf1a, Hnf1b, Hnrnpk, Hpn, Hras, Hsf1, Hsh2d, Hsp90aa1, Hsp90ab1, Hsp90b1, Hspa1a, Hspa1b, Hspa5, Hspa8, Hspb1, Hspb2, Hspb6, Hspd1, Hspg2, Hsph1, Htr2b, Htt, Hyou1,
Hypk, Icam1, Id1, Ido1, Ier3, Ier3ip1, Ifit3, Ifit3b, Igbp1, Igf1, Igf1r, Ihh, Ikbkg, Il10, Il13, Il18, Il19, Il1b, Il1rn, Il2, Il27ra, Il2rb, Il3, Il4, Il6,
Il6st, Il7, Il7r, Ilk, Ing2, Insl3, Insl6, Ints1, Irs2, Isl1, Itch, Itga5, Itga6, Itgav, Itgb1, Itgb3, Itgb3bp, Itpkb, Itpr1, Itprip, Itsn1, Ivns1abp, Jak2, Jak3, Jun,
Kank2, Kat2b, Kcnh8, Kcnj1, Kdm1a, Kdm2a, Kdm2b, Kdm6a, Kdr, Khdc3, Kif14, Kifap3, Kit, Kitl, Klf4, Klhl20, Kras, Krit1, Krt18, Krt8, Lamtor5, Laptm5, Lcn2, Lef1, Lep,
Lgals3, Lgmn, Lhx3, Lhx4, Lifr, Lig4, Lims1, Lims2, Lmna, Lonrf2, Lrp1, Lrp2, Lrp6, Lrrk2, Ltf, Ltk, Lypd3, Madd, Maea, Mael, Mag, Map2k1, Map2k4, Map2k5, Map3k12,
Map3k7, Map4k4, Mapk7, Mapk8, Mapk8ip1, Mapk8ip2, Mapk8ip3, Mapkap1, Marchf7, Maz, Mcl1, Mdga2, Mdk, Mdm2, Mdm4, Mecom, Mecp2, Med1, Mef2c, Meis3, Mertk, Met, Mfn2, Mfsd8, Mgmt,
Mical1, Mien1, Mif, Mir106a, Mir106b, Mir17, Mir18, Mir18b, Mir19b-1, Mir19b-2, Mir20a, Mir20b, Mir25, Mir290a, Mir292, Mir293, Mir294, Mir295, Mir363, Mir92-1, Mir92-2, Mir93, Mitf, Mlst8, Mmp9,
Mnat1, Mnt, Mpl, Mpv17l, Mpz, Mre11a, Mrtfa, Msh2, Mst1, Msx1, Msx2, Mt1, Mt3, Mtdh, Mtnr1b, Mtor, Mtrnr2l7, Muc1, Muc4, Mutyh, Myc, Mydgf, Myo18a, Myocd, Naa15,
Naa16, Naa35, Naa38, Naip1, Naip2, Naip5, Naip6, Nanos3, Ncam1, Nckap1l, Ncl, Ncoa3, Ndnf, Ndufaf4, Nefl, Nes, Neurod1, Nfatc4, Nfe2l2, Nfix, Nfkb1, Ngb, Ngf, Ngfr, Niban2,
Nkx2-5, Nkx2-6, Nkx3-2, Nle1, Nme5, Nmnat1, Nnt, Noc2l, Nod2, Nog, Nol3, Nono, Nos1, Notch1, Npc1, Npm1, Nppc, Npy5r, Nqo1, Nr1h4, Nr2e1, Nr3c1, Nr4a2, Nr4a3, Nrbp2,
Nrg1, Nrp1, Ntf3, Ntf5, Ntrk1, Ntrk2, Ntsr1, Nuak2, Nuggc, Nup62, Nupr1, Ogg1, Oog1, Oog2, Oog3, Oog4, Opa1, Opn3, Optn, Ormdl3, Osr1, Oxr1, Pa2g4, Pafah2, Pak2,
Pak4, Pak5, Palb2, Pam16, Park7, Parl, Pax2, Pax4, Pax8, Pcdhgc3, Pcdhgc4, Pcdhgc5, Pcgf2, Pcmt1, Pcnt, Pcp4, Pdcd1, Pdcd10, Pdcd4, Pde3a, Pdgfrb, Pdk4, Pdpk1, Pdpn, Pdx1,
Pea15a, Peli1, Peli3, Pepd, Pgr, Phb1, Phb2, Phip, Pias1, Pidd1, Pik3ca, Pik3cb, Pik3cg, Pik3r1, Pim1, Pim2, Pim3, Pin1, Pin1rt1, Pink1, Pip, Pkhd1, Pla2g3, Plac8, Plaur,
Plcg2, Plk1, Plk2, Plk3, Plxnd1, Pnp, Pomc, Por, Pou3f3, Pou3f4, Pou4f1, Ppara, Ppard, Ppargc1a, Ppef1, Ppef2, Ppia, Ppif, Ppp1r10, Ppp5c, Ppt1, Pramel1, Pramel11, Pramel12, Pramel13,
Pramel14, Pramel15, Pramel16, Pramel17, Pramel18, Pramel19, Pramel20, Pramel21, Pramel22, Pramel23, Pramel24, Pramel25, Pramel26, Pramel27, Pramel28, Pramel29, Pramel30, Pramel31, Pramel32, Pramel33, Pramel34, Pramel35, Pramel38, Pramel40, Pramel41,
Pramel42, Pramel43, Pramel44, Pramel45, Pramel46, Pramel47, Pramel48, Pramel5, Pramel51, Pramel53, Pramel6, Pramel7, Prap1, Prdm9, Prdx2, Prdx3, Prdx5, Prelid1, Prkaa1, Prkaa2, Prkca, Prkcd, Prkce, Prkcg, Prkch,
Prkci, Prkcq, Prkcz, Prkdc, Prkn, Prlr, Prmt1, Prnp, Proc, Prok2, Prokr1, Prop1, Prr5, Psat1, Psen1, Psen2, Psmd10, Psme3, Psmg2, Ptcra, Pten, Ptger2, Ptgfr, Ptgs2, Pth,
Ptk2, Ptk2b, Ptma, Ptms, Ptpn1, Ptprz1, Ptrh2, Pttg1ip, Pycr1, Qars1, Qki, Rack1, Rad21, Raf1, Rag1, Ramp2, Rapgef3, Rara, Rarb, Rarg, Rasa1, Rb1, Rb1cc1, Rbck1, Rbfox2,
Rbpj, Rela, Retreg1, Rffl, Rgl2, Rgn, Rhbdd1, Rhoa, Rictor, Ripk1, Rln1, Rnf144b, Rnf157, Rnf31, Rnf34, Rnf7, Rnu12, Rock1, Rorc, Rpl10, Rps3a1, Rps6, Rps6ka1, Rps6ka3, Rps6kb1,
Rrm2b, Rrn3, Rtkn2, Rxfp2, Sc5d, Scg2, Sct, Scx, Selenos, Sema3e, Sema5a, Serpinb13, Serpinb2, Serpinb9, Serpinb9b, Serpinb9c, Serpinb9d, Serpinb9e, Serpinb9f, Serpinb9g, Serpinb9h, Serpine1, Set, Sfrp1, Sfrp2,
Sgk1, Sgk3, Sgms1, Sh3glb1, Sh3rf1, Sh3rf2, Sh3rf3, Shc1, Shh, Siah2, Sigmar1, Sin3a, Sirt1, Sirt2, Sirt4, Sirt5, Six1, Six4, Slc1a1, Slc25a1, Slc25a27, Slc25a4, Slc25a5, Slc2a3, Slc35f6,
Slc39a10, Slc40a1, Slc46a2, Slc7a11, Slc7a5, Slc9a1, Smad3, Smad5, Smad6, Smarca4, Smg9, Smo, Snai1, Snai2, Snca, Sncb, Snd1, Snx6, Sod1, Sod2, Son, Sox10, Sox8, Sox9, Sphk1,
Spp1, Spry2, Sqstm1, Src, Srsf6, St3gal1, St6gal1, Stambp, Star, Stat3, Stat5a, Stat5b, Stil, Stk40, Stradb, Stub1, Stxbp1, Supv3l1, Sval2, Sycp2, Sycp2l, Syne1, Syngap1, Syvn1, Taf9,
Taf9b, Tax1bp1, Tbx1, Tbx3, Tcf7, Tcf7l2, Tcim, Tek, Tent5b, Tert, Tex11, Tfap2a, Tfap2b, Tfap2d, Tfrc, Tgfa, Tgfb2, Tgfb3, Tgfbr1, Tgfbr3, Thap11, Thbs1, Tigar, Timp1, Tjp1,
Tle1, Tm7sf3, Tmbim1, Tmbim4, Tmbim6, Tmem109, Tmem132a, Tmem14a, Tmem161a, Tmem215, Tmf1, Tmigd1, Tnf, Tnfaip3, Tnfrsf18, Tnfrsf1a, Tnfrsf22, Tnfrsf23, Tnfrsf4, Tnfsf4, Tnip2, Tox3, Tpt1, Traf2, Trap1,
Trem2, Triap1, Trim32, Trip10, Trp53, Trp73, Tsc22d1, Tsc22d3, Tslp, Ttpa, Twist1, Twist2, Txndc12, Tyro3, Ube2b, Ube2v2, Ube2z, Ucn, Ucp2, Ufl1, Ufm1, Unc5b, Ung, Uri1, Usp18,
Usp40, Usp47, Vdac1, Vdac2, Vegfa, Vegfb, Vhl, Vip, Vps54, Vstm2l, Vtcn1, Wfs1, Wnk3, Wnt1, Wnt16, Wnt4, Wnt5a, Wnt7a, Wnt9a, Wt1, Xbp1, Xiap, Xpnpep1, Xrcc2, Xrcc4,
Yap1, Ybx3, Yme1l1, Ywhah, Zc3h12a, Zfand6, Zfp385a, Zfp830, Zmynd11, Zpr1
